Organism: Homo sapiens
Source: GTRD 20.06 (part 3 of 4)
Method: at least one ChIP-seq meta-cluster of the factor in the promoter, -1000 to +100 bp from the transcription start site

Bound genes, continued:
REPS1, SMU1, MRC2, ENSG00000230310, ENSG00000243024, HAUS1, RAB4B, RIPK4, FARSB, SRRT, ELOVL2, RPS19, ATG9A, FBXL12, BRSK2, ENSG00000257379, ENSG00000259171, SLC27A4, KCNAB2, SNRNP200, MEGF9, MICA, RFX3, DOCK5, AL360012.1,
ZNF833P, CYP20A1, RGS12, ENSG00000267581, PIK3IP1, MFNG, AKR1A1, ACOX1, ZFAS1, ZNF765, MRPL2, ENSG00000267179, AC142472.1, TMEM184A, INA, GUCD1, NOL8, TMEM221, FBXW4, CSRNP1, ENSG00000269590, DOCK11, ZNF860, ZNHIT2, FECH,
AC022113.1, ABL2, ANKRD11-AS2, VKORC1, ENSG00000230955, MVB12A, RARA, AFG2A, TRIM13, ENSG00000272692, ANO4, LARP4, EIF4H, R3HDM2, DIPK2A, PEX13, LRRC8E, BMP8A, DDX39B, NPDC1, SRRM1, TSKU-AS1, MED29, ACTR2, TRAIP,
ENSG00000259788, ZFP41, LOC730098, ELP1, SCAF1, PTPN6, ENSG00000258881, GTF2H4, TTC5, PDZD2, EEF1G, RNF14, ZNF566-AS1, NFE2, RNPS1, AP001062.2, AC103724.3, LCN12, DIO3, SQLE, CAPZA1, BMPER, RHBDL3, SPRYD3, MYMX,
ZBTB44-DT, FLOT1, JAKMIP2, MIR7-3HG, ZFYVE21, DDIT4, RAD52, RPS4XP11, NQO2-AS1, ENSG00000230084, MEX3B, CHLSN, MIB1, GRAMD2B, SLC48A1, UCKL1, NPHS1, AL133410.1, ENSG00000213999, TEX30, SMC1B, CKAP2L, TOM1L2, MKRN1, CAV2-DT,
THSD1, SLC12A4, FANCI, APOLD1, MCM4, ENSG00000269547, DCTN6-DT, USP14, MIMS1, DEGS1, ENSG00000225513, RMI1, MT2A, PYCR2, TM2D2, MIR4285, PPM1K-DT, LRRFIP1, ZNF555, ANKRD46, SLFN11, HIVEP1, HS3ST3A1, ZNF839, ENSG00000256514,
RMDN1, CHST15, MIR1250, CACNB2, OSGIN2, STX3, SMTN, LRSAM1, NAPA, GBX1, GIPC1, SHISA5, SULT1A1, ENSG00000231160, SCAI, ENSG00000227543, ITGA2, COX5B, SNORD55, AP001412.1, RBIS, CRMP1, COIL, SPMIP4, ABCA17P,
RNF32, KCTD5, EIF4A1, KCTD11, HECTD4, NUP133, PRKAB2, VTA1, AC012615.4, THAP7, KBTBD8, MYO7B, DIP2A, SOST, FGF12, CYP21A2, BAP1, OSGEP, PRIMA1, PDXDC1, NAA16, TGOLN2, AL137060.3, BAIAP2, CTDSP2,
TTC16, ENSG00000230866, TCAM1P, CIMIP6, PABIR3, ENSG00000256500, KATNA1, ZNF335, HSPB1, SGK2, ID4, CPEB2, TWF1, ASS1, PRANCR, INTS10, ZIK1, TMEM209, CYB561A3, TLL2, MCRIP1, PLCH2, NR3C1, GPC4, MTERF2,
GFER, CDK2AP1, COG3, GLI4, HMX1, ANKS1A, FOXO4, IFT38, ARRDC3-AS1, DNAJC6, USP51, ADK, IHH, ANTKMT, OST4, AKAP12, RAD54B, MATR3, AL158152.2, DMXL1, RASL10A, SEC61A1, ATP5MK, TAGLN2, NDUFS2,
EPB41L2, NIT2, PCNX1, SND1, BCAP29, METTL1, SERTAD2, AP004609.3, DPP9, UROD, FER, ANAPC11, TUBB4A, ENSG00000248121, TRDMT1, E4F1, ST3GAL2, NTAN1, AP3D1, MAGI3, DBN1, AP006287.2, CBX1, EMC1-AS1, ENSG00000283224,
ARID3A, PKD1L2, VHRT, ZNF550, TNRC6A, NELFE, RNU11, GTPBP6, LINC00494, TARS1, ARMH1, PTGES3L, LINC01271, ALS2, ZNF319, RBBP5, MAP3K7, CT75, AC120498.6, PIP5KL1, MKNK1, MCM3AP, LAPTM4A, NHSL3, ZNF70,
TENT5C-DT, MPDU1, NOP2, SIPA1, ENSG00000234928, GSK3B, ENSG00000270775, MSRA, TAF9, PM20D2, CDC6, LINC02731, CASZ1, ARC, NOL12, MIEF2, AP3B2, TFCP2, MTFR1, ENSG00000256030, KMT5A, REX1BD, JOSD1, LRP4-AS1, MNMIP1,
ITPA, SUV39H2, ENSG00000137843, MIGA1, ENSG00000261804, MAP3K9, HAND1, AC087752.3, ZNF460-AS1, ZNF710, SAMHD1, HSPA1B, LINC00339, ENSG00000256591, CCZ1, MXD1, ACVR1B, PIGK, VWA3B, LOC124907725, ENSG00000264589, SMS, CBX4, SNHG17, SUSD3,
METAP1, CENPA, AL080276.2, TBC1D22A, CISD1, SEPTIN2, TMEM161B-DT, LOC124900275, MADCAM1, SCMH1-DT, AFF4-DT, SLC46A1, RAB18, C3orf38, AC008897.2, SEC23A-AS1, ENSG00000141858, CAPNS1, RELL1, PTP4A2, SH3BP2, TRIM41, SFPQ, TTC3, AL117332.1,
DYNLT1, METTL23, LINC02569, NDEL1, FAM124A, ANP32A, IRF9, SNIP1, PGRMC2, HARBI1, EMD, MIATNB, BUB1B, ENSG00000249898, NRCAM, TTC39A, ARHGEF11, H3-3A, RTN4, NFKBIZ, GRPEL2, CLPP, MAP2K4, NEFM, FAM221A,
CROCC, ENSG00000267433, SNORA16A, ZNF557, ENSG00000271380, FOSL2, PRKG1, SYNPO, UTP3, PPP2R2D, PRUNE1, TP73, C19orf47, TLE1-DT, SNHG11, IL11, MED10, AL162386.2, RSRC2, NUS1, CILP2, SLC25A51, PKNOX1, TLCD3B, MED23,
TDP1, LINC02018, SPIN3, FAM120C, ANKRD60, DHRS7, COPB2-DT, HBEGF, RRP9, TSSK3, MTERF4, ZNF576, DUSP3, MUC3A, RBCK1, RETREG3, PPFIBP1, BCAR3, DNAJC19, ENSG00000259655, ARVCF, KCNS3, LHX1, NFX1, YWHAQ,
RTL5, LOC101926907, PCSK6, RSU1, OFD1, DIMT1, ZFP36, TINAGL1, ACVR2B-AS1, C1QTNF6, GCLC, CNOT1, DYNC1H1, NAA15, AC009133.4, TEX9, ENSG00000259215, CENPS-CORT, CRYBG1, ENSG00000267506, SLC25A19, APOE, C1orf54, SMYD5, PDIA3,
RRBP1, RBPJ, TWF2-DT, C2orf72, OXR1, UBXN6, AC068418.1, HEY2, MARCKSL1, RNA5SP18, RHEBL1, AK8, ARRDC3, LINC00933, CCL27, WBP11, ST20-MTHFS, GTF3C6, PITX2, PAXBP1, CEROX1, LINC00589, FRG1HP, SMG9, MPG,
ENSG00000233509, CCDC59, SMARCA4, HRH1, CARMIL1, NKTR, LRRC8C-DT, OSER1, ZBTB9, DGKQ, ELMOD2, ZDHHC13, ZBED8, MATN1, CDC37, SRA1, PRMT2, DDIT3, LMX1B, ZNF652, TLK2, MIGA2, ZNRF2, AC244453.2, AC010997.3,
FBRSL1, APOOL, RNF135, CLDND1, GATAD2B, CDH13-AS2, ZNF75A, ENSG00000257303, FSD1, ENSG00000267228, DESI1, NKX2-8, CENPS, SCFD1, RNF40, ENSG00000256377, TSPAN2, CERK, EDNRB, PHKG2, AZI2, MSX2, RLIG1, CEP83-DT, ENSG00000260170,
HDAC1, TOX, ENSG00000225205, NRM, HMBS, DUSP14, FANCG, PRC1, ILF3, NICN1, ACOXL, WSCD1, RN7SL688P, RPL38, DBF4, ENSG00000215447, LONP1, FAM120AOS, JRK, BECN1, IKZF2, PLD1, PON2, SPATS2, ENSG00000204422,
DSP-AS1, PALD1, KPNA5, ACSL3, LIX1L, CHKB-DT, SIAH1, ENSG00000269961, NARS1, LINC01275, ARNT2-DT, ZNF561, FMR1, ST13, KDM4A, EPG5, LHX6, DLG3, LOC100289230, MED9, ATF5, AC002456.1, CNOT12, ZNF274, MYO1E,
CACHD1, SNX8, SNRNP70, YWHAH, NID2, SLC2A1-DT, SLC5A3, AC008572.1, SIGIRR, TMEM255B, CATSPER2P1, CEP250, SCAMP3, UACA, CENPX, UBE2J2, LRRC37B, COSMOC, MRNIP-DT, EIF2D, GFOD2, WDR44, TCF3, CNTLN, MRPS6,
ZDHHC22, NTN4, SNHG12, DHRS4, ENSG00000225981, AL139424.1, TEX22, DNM2, NPTX2, SLC2A12, CIMIP5, ABCG2, DHDH, BSDC1, NSDHL, GOT1-DT, FGF17, BIN1, PRNP, ALKBH6, SYNRG, HNRNPH3, FBXO7, ASB6, FDX1,
PTPN4, FAM161A, AC005696.1, ARMC2, LPIN1, PDLIM7, EGLN2, RSAD2, KCTD20, METRN, YAF2, NBPF11, TAB1, ENSG00000247735, RGL2, LIMD1, ZNF410, KRTAP5-AS1, SMIM10L1, ENSG00000234336, TIPE2, RAI2, TBP, GARRE1, LINC02980,
PEDS1, CEP85L, MAPK3, SLC4A3, MICU2, TRAPPC14, RANBP17, ENSG00000256825, ZBTB7C, SLC44A3, TNFSF9, TMEM141, CAPN11, AFAP1, AP002770.1, ZNF563, ABHD17A, RAB11B-AS1, FOXF2, PCMT1, SLC39A2, FREM2, PRSS8, VMA21, ENSG00000226756,
MIR6853, P2RX6, HOXD11, ENSG00000259467, AC016257.1, C6orf47, TOMM20, ENSG00000260565, NECTIN1, HNRNPK, AP001160.3, RPS13, CNOT2, FAM47E, DDHD1, AC138466.1, CYTH2, SACS, METTL6, USP34, EIF2A, EFHD2, ITPRID2, SLC1A5, TPD52,
TDH-AS1, CCNF, BAZ1A-AS1, RPL22, THUMPD3, VEGFA, PIK3CD-AS2, AC004771.4, ZNF143-AS1, MAPK12, RGMB-AS1, SIDT2, HRH2, GTPBP3, CNTROB, LRRC32, HSPA14, LENG1, FBXO4, RIPK3, ESPL1, DDX42, DUSP1, SRSF4, RALGAPB,
ACP2, EFCAB5, SPAST, CDH2, NBPF19, KLHDC4, RNASEH1-DT, SLC3A2, PATJ, ZMYM2, LOC388282, LRP6, XYLT1, PKP3, KIF1C, GPRC5C, QSER1, VASN, ENSG00000241621, COQ7-DT, ZFAND2B, ENSG00000260927, SAXO1, RRN3P1, CAST,
TM2D1, TBX3, MED31, SP110, DENND1B, ATG4D, ENSG00000224988, DHX34, MED20, AC092143.2, NABP2, RPN1, PAMR1, TNFRSF10D, HIPK1, COL6A1, ECEL1, NUDT8, ENKUR, IRAG2, CAP1P2, RNF166, ESPN, ZC3H11A, MMADHC,
AC079305.1, SCN3B, TOMM40, SELENOO, PABPC4, TPRKB, SP2, CPEB4, LOC646665, NIP7, PRSS16, BDP1, ENSG00000228015, CLDN23, DLX4, MT-TH, ENSG00000257839, EN2, DNAJA3, LINC00921, CBARP, RPP21, LUC7L2, NRDC, ARHGEF19,
GADD45A, TBC1D17, PTGER3, SLC15A4, C17orf75, PIM3, EHBP1L1, ENSG00000276805, ZNF433, RPL27, ST8SIA5-DT, FHL1P1, RPL12, POLR3E, ENSG00000271149, ZNF525, DAZAP1, LTBP4, EIF3K, MATK, TBC1D22B, CDK4, DNAAF5, C17orf67, ENSG00000271849,
TRAPPC13, FBXO10, BLOC1S3, ZFP91, OAF, DNAJA1, LINC01780, TNPO3, CCDC71L, TPM4, CFAP57, E2F3, THBD, NUP58, CCAR2, BRD2, ENSG00000230415, RAPH1, ENSG00000231881, ZFP69B, CTNNAL1, RPA3, MELTF-AS1, AL365436.2, HSD11B1L,
ARFGEF3, RSBN1L, SHC4, IL10RB, RBL2, SLC52A1, TRERF1, RNVU1-2A, AL008635.1, TEAD1, POLR3GL, ENSG00000255921, GORAB-AS1, MCM3AP-AS1, MLX, CEMP1, C1orf159, AP003119.3, HINFP, ZNF503-AS2, VPS37B, ENSG00000226419, SPTLC2, CLCC1, TRIM23,
ZNF184, PEX16, FYRD1, IL5RA, ELOVL1, C5orf22, SMPD4, LRRC58, COL4A4, SINHCAF, ENSG00000171714, R3HCC1, C1QL1P1, PHACTR4, SNORD12C, CABP2, INAFM2, ENSG00000233836, HUWE1, GATD1-DT, ZNF526, MIR574, CD8A, KCNA5, SLC35H1,
CLDN6, DOCK6, AL138831.1, PPFIBP2, CNTNAP2, RAB11FIP4, ZC3HC1, IGF2BP3, ZNF443, MAST1, AC124066.1, CALR, AC011481.1, ENSG00000282682, DCAF6, ENSG00000258404, FBXW7, ADGRG6, GNAQ, UBAC2-AS1, MAMDC4, STARD13, LMO7-AS1, ZNF793, ATOH8,
PIP4K2C, RGS14, SPATA2L, BRCC3, AGO3, GOLGA6L2, ARPC4, ENSG00000197943, MRE11, EFNA1, MND1, MARCHF6, AC128687.2, GAN, PDIA6, ENSG00000283201, ZSCAN5A-AS1, NCBP1, FAM149A, SPATA33, CR559946.1, GSTO1, ADAM15, RBFOX3, VEZT,
OSCP1, TMEM178B, NUDT12, ENSG00000273004, AC011479.3, ZMAT2, ZNF771, ENSG00000263293, TSNAXIP1, CABLES1, NDUFV2, VANGL1, LINC01431, RBMXL1, CD52, LOC124900430, PABPC1, EPS8L2, LAMTOR2, LRRC57, TRIOBP, LIN9, AC026471.1, PICART1, NEAT1,
PCSK7, AMN1, MRM1, PAAF1, VIM, ZNF8, RER1, MIR1258, AL049796.1, FANK1, HOXA1, OBI1-AS1, TSHZ3, ALDOA, PIN1-DT, LANCL1, NME1, TMEM177, ENTPD6, TYW3, AC068580.1, DOK4, NFIC, KDM5B, NFE2L1-DT,
CNGA4, FAM86EP, ENSG00000263307, TRPC3, MMACHC, GTF2E2, CTPS1, ENSG00000258017, RPS15, FLOT2, RALGAPA2, STIMATE, ZNF34, AZIN1, COL9A3, HIP1, SKIC3, ZNF248, RBM33-DT, D2HGDH, C3orf52, HADH, MT1G, ENTPD8, CCT6A,
SIX1, KIAA0930, COPS7B, USF3, HDAC10, SPTLC1, PRKCZ-DT, PTGIR, SNHG29, VAV2, SACK1G, AKAP17A, APOM, AC100793.2, TLK1, CCDC122, NDUFAF5, LNP1, FARS2, AC020910.5, CDS1, RPL10, VTN, FNBP1L, ENSG00000260874,
CEP20, ADM5, WDR53, MUC12-AS1, LINC01409, PSMD2, ARF3, NDUFA2, ADD3-AS1, UBALD2, RAET1L, PPM1E, ENSG00000183308, ZNF845, TTC19, PPCS, WFS1, ENSG00000225979, GPC5, DYRK1A, GPSM3, LAMTOR4, CYP4V2, GFPT2, PHLDA3,
AL161937.1, RFX7, HPS3, NET1, DHX38, WRAP53, KBTBD3, PGAM5, PRAG1, FGD6, NFKBIL1, ARHGAP17, WNT10A, WTAP, AC023509.3, NOL7, AL161785.3, ENSG00000272662, CD63, ARHGEF2-AS2, AC005625.1, AP5S1, PPP1R12A-AS1, LOC101929270, VIPR1,
LIMK1, PNRC1, CDK13, SAXO6, PCBD2, MYEOV, ATP6V1G1, HPF1, KANTR, ADNP-AS1, USP39, MT1F, SYT9, TK2, MTFR1L, SLC12A2, HEATR5A-DT, CLK1, PPIL4, SOWAHC, CTBP1-DT, ITGA3, ATAD3A, ALDH7A1, AMER1,
THOP1, AC017083.1, ENSG00000230555, ATP2B1, SRC, MKI67, SNCA, ENSG00000273184, GEMIN5, NDUFS7, LINC01451, SLC68A1, AREL1, FBXO25, SUPT20H, DARS1, TIPE1, ZFAND2A, RPL37, CAP2, LTAP1, ARL16, POGLUT3, DNAH6, DCXR,
KMT2B, RC3H1, TRMT44, ALOX5, PPP4R3B, ACADSB, ANKRD40, LINC01370, DHRS1, WIZ, THAP8, ENSG00000272146, RNF167, KNOP1, RPS6KA2, CHCHD5, DUSP6, CNDP2, CYBA, USP27X-DT, ZNF596, ENSG00000249846, SERTAD3, ENSG00000279407, ZNF385B,
KIFC1, XIST, ESD, PTMA, LOC100506235, TUBB4B, IFNGR2, PIGA, FKBP1A, SETDB1, ENSG00000258924, POLE, PIAS2, RPL7A, AL161756.1, ATP5MJ, CFAP69, MIR3613, IL5, PPP4R3B-DT, TM7SF3, USP6NL, NDUFV2-AS1, AK2, H2BC6,
ZNF536, SLC25A29, TCAF1, ATP6V1C1, RABAC1, INTS14, GDF5, ENSG00000196951, ENSG00000260776, ZNF326, SIM1, DCP2, ENSG00000260944, DDI2, ST7L, ENSG00000267852, MAN1C1, ENSG00000226944, ENSG00000263884, KIF26A, LOC124903629, CASC2, ARMCX5-GPRASP2, RNF38, C8orf88,
LINC02078, ODAD1, TRUB2, TJP1, BLTP2, RAD21, DUS4L, AHSA1, KANK2, RFTN1, AL158211.3, DET1, SRM, METTL21A, DHRS13, H4C4, C14orf132, MACF1, DPP3, ZNF45, LOC124903931, ESRP2, ENSG00000240050, TSPAN1, C2CD3,
TRNP1, SLC19A1, RAC1, WDR62, CLEC2L, PATL2, PPP6R3, SIAH2, SIL1, SNORD84, AC068724.1, FKBP7, TSLP, PPP1R26-AS1, EXOC7, TSPAN13, HYOU1, AC003101.2, RAB13, AGRN, ARRDC2, RRP1, PSMG1, NCOA6, SIVA1,
SGCA, ENSG00000253653, HECTD1, KATNAL2, XIAP, MRPS18B, UPP2, RASD2, KBTBD2, UBXN2A, C19orf12, SMARCAD1-DT, SLC25A27, CHTOP, ENSG00000271335, TIMM13, CFD, PNLIPRP2, RUNX3, TIMMDC1, ENSG00000223813, WDR47, RHOBTB2, AC083880.1, MANBA,
ENSG00000124224, ENSG00000273106, ADAM23, ZNF285, GAREM1, LOC645967, NF1P6, BRCA2, ZSCAN21, ENSG00000111850, FAM8A1, FMN2, NPC2, TRIB2, DONSON, PDLIM5, ATRN, Z95114.4, CGRRF1, BAZ2A, MAZ, SBNO2, TDH, CRX, VLDLR,
RTKN2, FABP3, ILK, NOTCH4, RNF125, ENSG00000255439, GARNL3, TRAFD1, CSNK1G1, RASGRP4, FBXO47, CDC25B, MSL2, SOX7, OTUD1, TBC1D23, TUBA3FP, ENSG00000249069, TTC23, MARVELD2, ABT1, PPARG, CRYM, ENSG00000229582, ENSG00000196096,
ZDHHC18, SNORD124, COQ6, PAM, ZNF83, GCLM, CAPS2, AC002310.2, FOXJ3, MIR1538, MRPL55, PTCD3, DLG4, ACVR2A, EFNB3, SBNO1, HIRIP3, C10orf67, ST8SIA4, GLRX3, LIME1, RBBP7, OLMALINC, YIPF5, LINC02777,
AC005920.1, ZNF627, PRND, NUP85, SH3GLB1, ACAT1, PBK, ZNF490, MIR153-1, TOP3A, KDM2B, PDZD7, TENT5A, ENSG00000228175, SPPL2B, HDAC11, PTK6, SUGT1-DT, DUSP10, CNGB1, PANO1, TAX1BP1, ENSG00000271880, SPTBN1, DCP1A,
LHX2, SOAT1, SMARCD1, POU3F2, MAML1, HAGHL, WBP1, CAMK4, CFAP410, ENSG00000272916, ENSG00000229715, SENP2, AC078802.1, ANKS1B, PLPPR1, LINC02003, EIF5A, THAP11, CEP57, ZNF644, CEP70, ZSCAN25, PBX2, HSD3B7, AP5M1,
ENSG00000259319, CYB561D2, MCM10, CDK5, POLD2, STIM2-AS1, PEAK1, LRRN1, H2AZ2-DT, RNF4, RAB8A, A1BG, ZNF408, LNCOC1, APBB2, MYCBP2, ORC6, ENSG00000226386, SAR1A, AC012313.7, SHFL, VAT1, MIR3912, CDKN2A, MTUS1,
MICU1, TMEM82, HSBP1L1, MAP3K8, UIMC1, DRC10, KAT7, ENSG00000244560, CRLF3, MIR191, SOCS5, MIOS, PTPRD, SAMTOR, NYAP1, KRT18, KLC2, RUNX1T1, TASOR, SLC7A5, RNU6-929P, SLC39A11, CGB7, OXA1L-DT, P3H4,
EEIG1, KLC4, HYKK, SLC25A44, MZT2A, ZNF813, ENSG00000259784, CBR3-AS1, ENSG00000196605, ADGB, ALKBH4, IRF6, RCAN1, SPMAP2L, ARIH1, RIPK1, GALNT18, FRS3, DYRK4, RRP12, RASGEF1B, AC006504.7, TRIM46, AL109945.1, SUSD4,
MTUS1-DT, KLHDC3, ENSG00000278986, TIAM1-AS1, IDH1, KANK1, ZCRB1, PER2, HERC3, TIMP1, CRIM1, NUCB2, SGK1, PHC2, AFG1L, NCS1, WNT10B, JUN, RABL3, TRAPPC4, ENSG00000261202, SERPINB6, RUFY3, ZBTB7A, METTL26,
LINC01227, MRPL20-AS1, ENSG00000249293, IFT20, CAV2, STK38, SGSH, ATP13A4, RPL18A, NRDE2, ELOA, AL358472.4, ENTPD2, CALR3, FAM234A, ENSG00000273345, HSP90AB1, ATP6V1E2, MRPL40, TMEM198B, SYTL2, LHFPL2, INCA1, RGS5, ID2,
BMAL2, RARS2, ENSG00000255045, PLK5, ENSG00000281126, STX18, PRPF40B, YME1L1, DDX51, LINC02453, UNKL, PIK3R1, LOC107984948, CHRNA4, FAM107B, UBE2E1, RFFL, HDAC6, TIA1, PRDM11, TMEM126A, ENSG00000261427, RPL36A-HNRNPH2, IRS2, ENSG00000244036,
SPACA9, RALGDS, DNAJC21, VDAC1, USP53, LOC124900372, SOX15, CFAP58-DT, CREM, CEP152, TNS2-AS1, ZNF217, TMEM53, POLR1B, MAP3K3, RNF19B, LRFN4, ENSG00000232298, APLN, STX18-AS1, UNC5C, LCK, PRRT4, ATP10D, ZNF621,
GNB1-DT, AL138995.1, COQ8B, ERCC1, NOSIP, MIR4665, PEX1, STRBP, ATG13, KRCC1, MXRA8, OBSL1, AC084809.1, IFIH1, SLC25A16, MED24, IRF8, FTX, LRIG2-DT, MAPK1IP1L, SNN, OSBP, ZFAND5, DUSP7, CLCNKB,
CDC37L1, TMEM68, ZMPSTE24, ENSG00000260219, AC005229.4, MPC1, EPS8L1, VOPP1, SDHAP3, AL139412.1, CGN, HPS5, KEAP1, ENSG00000283549, ZNF283, AC005759.1, MZT1, XPC, ENSG00000223797, SYNPO2, GLUL, AL353771.1, TRG-AS1, ENSG00000231294, RGMA,
TUBGCP6, ATG3, CHMP1A, ENSG00000233871, HAPSTR2, SETD3, ENSG00000262304, AC019131.1, ENSG00000267827, NOL11, NEMP2-DT, MRPL24, RAB7B, FOXD1, PI4K2A, PFKL, N4BP3, DNAJC16, NCBP3, AP000347.2, ZFYVE1, ENSG00000230124, BUD23, PLEKHB2, EPB41L5,
SLC17A7, CIRBP, PI4K2B, TMED7, TMEM18-DT, PPP3CB-AS1, DDR1, ZGRF1, DBX2, ST3GAL1, SLC71A1, PTPMT1, GINS4, SRGAP2, ZNF333, ENSG00000277830, GSN, PODXL, IL17RB, MTCP1, EEPD1, SPTBN4, ENSG00000259827, AZGP1, TMEM231,
LAMA1, LEKR1, FBLIM1, DNAJC27-AS1, TBCD, RRP7A, ADGRF3, ENSG00000272888, LYAR, CABP5, LINC01852, ASPNAT, TTK, COQ9, MAP1B, LSM11, PEX3, KLHL22, ENSG00000253852, CGNL1, MIR3936HG, CENPU, ZBED6, SMARCE1, ENSG00000240063,
CMBL, ZNF460, PLEKHA3, EEF1E1, VPS37C, LCOR, BUB1, ASCC3, SLC35F5, EDEM3, TIMM44, SLC22A23, ETFRF1, EIF3I, SPOPL, SARNP, TMEM121B, ELAVL1, NIPSNAP1, CNIH3-AS2, KIF2A, MOB3A, ANO9, ARB2A, PPP2R3A,
NAMPT, OGG1, RP9, TMCC1, SRSF3, SNAPC5, PCDHGA11, SUCLG2, CASKIN2, PPT2-EGFL8, ITPR1, SLC38A4-AS1, GSTM2, WHAMM, ENSG00000258677, PRPF8, AC004825.2, ENSG00000198948, ENSG00000224647, CCDC97, AL020996.1, CFL1P1, MARCHF2, PIGO-AS1, PRR11,
CCNQ, AC010319.3, EPHX2, RASIP1, L3HYPDH, DOP1A, RXYLT1, NOVA2, BMP1, ELOVL4, RAB28, BDKRB2, TTLL6, LINC00472, FEZF1, LMAN1L, TMTC1, HMX3, DOT1L, RNF220, KLHL28, ENSG00000283269, LINC01962, DMAC2, ENSG00000267322,
GNAS, ZNF580, LOC101928053, PCGF3, DDAH2, LOC105372969, DNAJB5, SLBP, DLG1, RAVER2, NES, SMC4, WBP2, FEM1C, GCC2, RIOX1, ARHGEF25, USP37, ISYNA1, SLC10A3, NOTCH1, VMAC, PCNX2, KLHL8, ZMIZ2,
GNMT, TADA1, ENSG00000267737, MMP25, ENSG00000186448, PGRMC1, NDUFB5, ZNF892, CLSTN3, ENSG00000269859, SPRYD7, ENSG00000264066, PTGES2, SLC25A53, GRINA, INSR, KDM3B, TRIM27, ZBTB25, GATD3, PDE4D-AS1, ZNF214, RBM48, SLC9A5, RNA5SP146,
LEMD2, RAP2A, GLS2, ARFGAP3, TOM1L1, FGFRL1, SLC50A1, PTK2, TGIF2, AC000403.1, PMS1, SLC20A1, ERGIC1, ENSG00000243766, MIR6089, MIR3678, BATF2, HP1BP3, TBC1D1, SYT12, CLPB, PAX2, ABCC10, TIPRL, PSMD11,
ZNF652-AS1, CALM2, FANCB, HACD1, NUAK1, LINGO1, MTND5P11, RSF1, TYRO3, ENSG00000214439, CHST3, ENSG00000272693, GPR161, ATP6V0C, KLF3, TGFBR3L, FOXK1, LHB, POP7, HSD17B7, MYLIP, C1QL4, SNRPA1-DT, NFS1, PTPN14,
EXOSC5, TMED1, TRA2B, LYSET, WNT7B, ENSG00000115239, APCDD1, AC145285.3, TCAP, SPECC1L-ADORA2A, PCGF1, ZFHX3, CYTH1, SAXO3, HDAC4-AS1, ASB16-AS1, MFN2, DISP3, HS6ST3, TIFA, TACC1, CHKB, ENSG00000257476, TRMT1L, SH3BGR,
CHD4, UBTD1, ZNF699, TTYH1, TBC1D2, PSRC1, HSP90B1, SLC25A20, TOR1A, LOC124901582, MTCH2, FSTL3, LGI4, P4HB, SNAP29, IBTK, RNFT2, AC098934.4, TAX1BP1-AS1, RBM6, VWA5B2, CNPY4, UFSP1, ACTN4, PRR5-ARHGAP8,
AC005379.1, PRKAG1, UBQLN2, EFHD1, TKT, SNORA21, ENSG00000261420, UNC93B1, SCAMP2, TMX2-CTNND1, METTL9, PIF1, TTC21B, BRD10, TMEM72-AS1, DIDO1, CENPI, ENSG00000255517, LMTK3, MVK, TGFB1, SYVN1, ENSG00000279584, PRPSAP1, FAM110B,
ATXN7L3, HPRT1, DNAAF3, ENSG00000264545, FAM89A, KCNJ10, CALM1, HAGH, LARGE1, RNF157-AS1, DLX2-DT, ENSG00000263212, THUMPD1, SYS1, IGFLR1, ATAD2B, ENTPD1, ERAL1, HACL2, UBE2Q1, ACOT8, LYPD5, HSPE1, AL359710.1, CUEDC2,
GM2A, ZNF280D, MRPL27, VMP1, AC074032.1, DPYD, SOX6, ZZZ3, MEIG1, CELF3, GATB, DPY19L3, FBXO21, SHBG, ANKMY1, CFAP97, CNTD1, GALNT12, EEIG2, GRK3-AS1, LOC107986277, NEK7, ENSG00000255663, KMT5C, PSMD7-DT,
AKAP11, LOC105374796, JMJD6, NDUFAF8, ZBTB48, B4GALT1, GPR160, KREMEN1, ZFP30, CHST8, EFNA4-EFNA3, TEX261, ANO7, MAD2L1, EIF1, PCDHAC1, RPL21P117, LDB1, ZNF841, ENSG00000272068, AC116351.2, SDHC, GRK1, IVD, COPS9,
RPL5, LAMA5, IGFBP2, AP006621.4, RAB5A, RNU2-4P, ZNF260, PPP3CB, SEC13, STAT2, ENSG00000272980, PRICKLE2-AS3, ENSG00000260526, TSLIG3C, MPP2, HOXC10, YTHDC1, JUND, RPS14, CCNI2, CCDC169-SOHLH2, NARF, UNCX, SERTAD1, UFD1,
ENSG00000274430, STAC, PARP2, GPATCH2L, SYAP1, MAP3K13, GOLPH3, MTR, CFL2, ENSG00000278952, DTD2, LHFPL3, CLASRP, CRTC1, TMEM150A, NIBAN2, SMIM14-DT, EDRF1, ACO2, ZDHHC20, CABIN1, FBXO45, PTK2B, OCIAD1, DDX59-AS1,
NR4A1, WDR83OS, ENSG00000261717, ZNRF3, MORN1, CDK7, AL596087.3, PDPR2P, POMT1, TRIM39, RNF186, EIF2B3, LMNB1-DT, RASA3, INTS6L-AS1, DENND6A-DT, PLAG1, CFAP58, NPLOC4, LNPK, ST3GAL3, C2orf15, GAR1, ATP8B1, SEMA3B,
MAGOHB, KCTD9, BCL2L2-PABPN1, EPAS1, PXT1, ROR1, HOXB6, BRWD1, NDE1, LRP1, VARS1, TNRC6C, PACRG, SLC9B1, PPFIA2, CFAP184, AGPAT1, MITF, MNT, MAPK13, SVIP, NCAPH, ADGRE2, ZNF800, RAP2C-AS1,
AL158151.3, IFT57, C1D, SOX8, PPP1R14C, KCNH3, WNT2B, VSIG10, ENSG00000226964, GPX2, ZNF764, ABCB8, ABHD4, AC006213.2, DBI, MZF1, POU3F3, CILP, RBM33, RWDD3, FNDC11, GDAP1, IAH1, H2AC8, ADNP,
PPP2R5E, BEAN1, ENSG00000273025, AC027644.3, ZKSCAN2, KRT17, AMBRA1, PRKCB, CRELD2, RNF149, SRP54, SCAF11, TMEM263-DT, TRMT2A, GTPBP1, MYBL2, ITGA6, PCSK5, TEC, PRKAR2B, HDGFL2, DNAJC25-GNG10, ZSCAN32, ZNF816, PLA2G6,
PARD6B, CCDC28A, ZP3, ZNHIT3, MAPK6, ZNF684, AMOTL1, PELP1, AGFG2, HSPA4, MMRN2, PRRG1, ATP6AP2, PIMREG, FOXF1, MASTL, TMEM52, LINC02846, LOC124902108, ENSG00000235790, ENSG00000164616, DDX19A, MTMR4, ENSG00000224441, ZNF276,
AC105137.2, SVBP, ZCCHC2, LINC00471, PLEKHG2, SMG1P1, CROCC2, TTLL1, NFYB, WDR82, ENSG00000238045, SNHG15, ZNF562, HIPK1-AS1, DHX37, CCDC157, LPCAT3, NENF, SREBF1, IL17RD, CAPN10, CYBC1, BICRAL, MIR5696, CHD7,
TMPO, R3HDML-AS1, PEAK3, PTPRN, TMEM185A, NLRP14, CD151, AL359711.2, NSMCE2, CASK, ANAPC15, ZNF277, ELAVL2, PLEC, ARHGAP29, PSORS1C1, CAPG, GCSH, GKAP1, GRAMD1C, SLC49A4, CRY1, TRIM25, UBR3, ENSG00000271949,
RNY1, FAM76B, DPY19L4, KHDRBS1, CRIP3, PTRH2, BX323046.1, CEP72, MCUR1, SNX15, ESCO1, GFM2, SLC7A7, SMIM10L2B, RN7SL484P, IMPDH2, DGAT2, CDC23, AAAS, DNAJC9, PACS1, DOCK9, LOC124901405, PEDS1-UBE2V1, CREB3,
RPS11, HCG9, BCL9, FBXO31, LINC03015, PLEKHH2, NPHP3-ACAD11, ENSG00000280734, MED21, EXOSC2, FAM3A, PNP, NEIL3, SFT2D1, MFAP3, OSBPL5, TMEM200A, SORBS1, ACIN1, SMG5, CDHR2, ENSG00000227036, ENSG00000225173, TTC4, FGGY,
ENSG00000261029, NUP188, PAQR8, BCL2L1, ENSG00000148362, PNPLA3, HSD17B12, GSEC, CCNH, DCAF5, PSTPIP1, TRIM45, EFL1, LINC02609, GLCCI1, POLR1G, SEMA3F, CPB2-AS1, MIR194-2HG, TMED5, C1orf122, SLC25A11, KHNYN, PRKG1-AS1, ENSG00000282501,
LYST, KIF16B, C16orf86, ALDH9A1, ENSG00000260572, GAS2, ENSG00000258777, ST20, ZMYND11, RNF185, CHAF1B, FAM131A, FADS1, SNAP47, AC079949.1, KSR1, TBC1D30, EHD2, SSTR5, APAF1, LIMS2, RAP1GDS1, MED11, AL160313.1, RAB35-AS1,
OSBPL10, ULBP1, ERCC5, ZNF24, PACSIN2, METTL5, FAM86HP, EPHA4, MYCN, MRPS31P5, GPHA2, ENSG00000231920, PELP1-DT, KATNAL1, ARF6, ADAM29, ZYX, RAD1, ZNF219, ENSG00000260714, POLR2K, SH3KBP1, ENSG00000245750, COX11, CENPN,
TNFRSF13C, DMRTA1, IQGAP1, KAZALD1-DT, AC092119.3, TJAP1, MAF1, PLPP3, ARTN, FOXL1, DNAAF8, DDA1, PPP1R18, PABPC1L, SCN9A, SMIM2-AS1, SUZ12, ATF7, MIR1537, ENSG00000225463, RPS2, TMEM250, RRAGC-DT, SAC3D1, MSTO1,
MGMT, ATP11B, ENSG00000260148, SBF2, NANOS1, NDUFV3, FZD7, PRPF3, PCOLCE2, STX7, ADGRV1, RASD1, MGME1, CLIC1, CPNE8, TERF1, TRIM59, TNFRSF1A, SLC38A10, MEAK7, PIGP, TOMM6, ZCCHC10, FAIM2, CAMLG,
STX16-NPEPL1, SLC25A42, SYNJ1, ENSG00000269107, BTBD2, PAQR4, MSANTD2-AS1, AL512604.3, MICOS13, STAG3L5P, ZNF271P, NCDN, UFL1, KDM3A, EVL, RBM12, TAF8, AKAP13, LINC01013, SAP30L, ENSG00000249679, ALDH3A2, Z99572.1, ALDH1B1, HMGN1,
ENSG00000257520, IL17RC, CSTF3, DR1, STRC, RAD50, ENSG00000230021, GJB2, NUDT22, TBC1D13, ZNF318, MED12, MIR6744, AP000894.4, PRMT6, PSMD6, ARL6IP1, ZNF471, AC009570.1, NCAPD2, TPM3P9, ZSCAN30, LRRN4, PLXDC1, AL031848.2,
ADCY3, EDC4, ENSG00000274259, MCRIP2, ERICH6-AS1, SPAG5, PALM, ZPR1, DYRK3-AS1, PDXDC2P-NPIPB14P, L3MBTL4, CCDC51, PHF20, PPP2R2C, PISD, UBE2B, TBCA, RBM38, RASL11A, ENSG00000277922, DAP3, SCRN3, IDH3A, OSBPL3, AP005432.2,
UPF3A, DCTN2, RPL28, GLUD1, PSMD4, DNAJC17, DRC8, RDH10-AS1, ADRB1, MAP3K4, ODAD4, TMEM184C, CHFR, LMLN, DDX23, OSBPL7, CCM2, ARRB2, ACOT11, ZNF473, MPHOSPH10, PUSL1, ERC2, KTN1, MAPK8IP1,
AMPD2, LAMP1, SACK1E, AC008738.1, GPR155, ENSG00000258168, PBX4, IFT56, DNAJC14, TNNC2, CREBBP, ENSG00000280671, LCORL, PATZ1, ABHD2, VAMP4, OGFOD3, SLC35E3, MICALL2, AARS2, NAPRT, PET100, C2orf92, OSBP2, ENSG00000233797,
QARS1, FOXN2, NELFB, MYL6B, CROT, CCDC110, PLCXD2, ELAPOR2, GCHFR, TRAM2, MIF, EPN1, STRA6, GID4, DNAJC5, ACBD3, EIPR1, NRBF2, TMEM51-AS1, ENSG00000276991, APLF, ORC1, RALBP1, SUGP2, SLC11A2,
MTMR10, PDZD11, SF3A1, IK, SCN1B, FBXW2, AP001107.3, ENSG00000159216, PRDM10, VANGL2, DHRS3, CYP27B1, PTGIS, MORF4L2, CZIB, UXT-AS1, LINC01569, TOMM34, ICAM5, BATF3, RPL29, SLC38A12, CDCA2, SMIM12, SOD2,
SH2B3, ARPC1B, KIF1B, SOX21-AS1, TMEM116, TMBIM4, ATP6V0D1, RNF182, BARX1-DT, COMTD1, SDHAP2, EGLN3, MINDY1, LLGL2, RRP7BP, LMF1, TMEM219, PPIL6, GCNT2, SUPT16H, RPL13P5, PPM1N, ENSG00000268797, SMTNL2, STIP1,
PHLDB1, UBE2D3, LMBR1, MYDGF, ATF6B, RAPGEF3, CD58, SNX17, OSGIN1, GGNBP2, DELE1, ENSG00000227110, AC010913.1, HDAC3, BTK, SLC12A9, GAR1-DT, ENSG00000251508, USP38, ENSG00000259425, DCAF11, ZNHIT6, ENSG00000249740, AKAP8, SLC23A2,
AC022364.1, STMN1, RNH1, RNF121, SLC9D1, ADAMTS2, FSD1L, TSPAN7, CDK10, MYO10, UBE2Q2P1, ALMS1, PRR15, ATPAF2, ATG4B, ZNF510, DNAH14, PTPRS, CDKN2AIP, SMIM45, LINC03227, NEUROG1, WAC, ENSG00000228201, CA4,
C6orf132, PPM1L, TOR2A, PAK5, RPL23, PMM1, GALE, MIR3659HG, STK17A, STAG3, PPWD1, BTNL12P, ENSG00000255507, KAT5, CHMP6, TTC31, ENSG00000206828, INPP5A, BRF2, CNOT6L, GNAI3, RXFP4, ELAPOR1, TFAP2A, OBSCN,
UBE2L5, ENSG00000237004, GPRIN1, ZSCAN31, GPKOW, RHBDF1, RAD23B, CDC7, LOC105369728, NBEAL2, TRAM1, BCL10, SORT1, SH3GL2, EIF4ENIF1, TUBB3, FRAT2, TSPYL1, ENSG00000255182, STAU1, HNRNPD, NHLRC3, RPUSD1, EEA1, SLC67A1,
CCDC183, PRRX2, ENSG00000267552, ENSG00000223473, ENSG00000268400, CINP, NKILA, PARP11, BNIP2, ENSG00000249599, ACAP3, ITPRIPL2, NDUFA11, WASHC2A, MAP2K2, MAPKAPK3, DKKL1, PLCXD1, ENSG00000279491, CCDC88A, CHILL1, CERCAM, ERO1B, TMEM256, TMEM237,
FDXR, ENSG00000255236, URM1, GOLGA3, TMEM192, POU2F1, FAM21EP, SRF, TWF2, AMFR, EARS2, SCARNA2, ITPK1, PALM3, FLII, KCNJ11, PRIMPOL, PCK2, FANCE, SYN3, RBM25, RP2, RFC2, EED, MIR4522,
AC087239.1, LEF1, GPR162, ZNF433-AS1, ENSG00000257921, MIIP, MDGA1, ENSG00000243993, CISH, PRPF39-DT, ENSG00000228624, CYP2B6, HSCB, SNORD27, EYA3, AGAP3, ZFP28, SERINC3, LINC01132, SRP68, CCDC169, ENSG00000272663, CBR3, STX5, TOX-DT,
TIGD3, MCL1, PPP1R14B, ATP23, SLC66A1, CFAP20, TUBB, HEY1, LOC100996437, PRKCH, AKAP2, EPCIP-AS1, TNIP1, UBA3, MAEA, ENSG00000273472, PCDH1, ENSG00000272172, WDFY3, ZNF383, PPP1R13B, DNAJC9-AS1, TEDC1, UCP2, FAR1,
ANKZF1, SOCS2, TMEM158, CCNDBP1, ENSG00000259577, PTPN23-DT, TSTD2, KLC3, ENSG00000224614, NAPB, AC091212.1, PINX1, SBNO1-AS1, ATP6AP1-DT, GLI3, DCLK2, ENSG00000231916, SLC16A4, ENSG00000253669, PELI2, SIRT1, IDH1-AS1, ANGEL1, TPST2, WDCP,
BNIP1, IRF2, GRB2, BSND, EN2-DT, TXNDC16, SYT11, PANK1, NUP43, BCAP31, ENSG00000258957, RUBCN, CCDC30, SOCS2-AS1, NFKBIB, KIF6, PTBP3, DEPDC4, PAG1, CC2D1A, JRKL, AUNIP, ENSG00000274760, MTMR3, AP003174.1,
ZC3H3, KIFC3, CDC25A, GALT, LOC105371083, SLCO5A1-AS1, TIGD4, LOC112268270, CDC42SE1, SNX10-AS1, HMOX1, UBE2Q2, EIF4E1B, CORO1B, MRI1, PRLHR, MRPL49, ACP6, FLVCR1-DT, RAD9A, NPTXR, SCUBE1, ENSG00000274322, ENSG00000256646, SENP7,
SYTL1, MRPL4, MMP16, CEP120, CHKA, KIF20A, MEPCE, LBH, FAM86B3P, TM2D3, DNAJB12, DMRT2, EVC, SNHG21, FAM76A, SETMAR, AHI1, CACFD1, BCL6B, GNRHR2, POGK, ATP8A2, GNAZ, CNIH2, CDKN3,
CD2AP, SACK1B, RBM4B, TXNDC5, NKAPP1, RN7SKP175, COA6, PFN4, OPA1, JUP, PSEN2, KAT6A, RASA1, ALDH1L1, UBE2E3, WDR43, GHET1, NXPH4, ANXA11, ABL1, TPM1, ATP5F1D, SMAD2, ZNF221, ENSG00000261416

Factor: KLF15 (KLF transcription factor 15)
